Organism: Homo sapiens
Source: Harmonizome dataset HMDB Metabolites of Enzymes
Set type: metabolite
Association: protein-metabolite associations by manual literature curation
Measurement: association by literature curation

Genes (34):
SLC27A1, DGAT2, CD36, LIPE, MTTP, APOA5, MOGAT1, LIPA, PNLIP, APOA4, APOC3, CPT1B, CES1, DGAT1, MOGAT3, PNPLA4, CEL, PNPLA3, PNLIPRP1, MGLL, PLB1, APOA1, PNLIPRP2, APOE, MOGAT2,
CETP, CPT2, APOB, LIPF, LPL, LIPG, CPT1A, P4HB, LIPC

Set: TG(20:1(11Z)/22:4(7Z,10Z,13Z,16Z)/22:5(4Z,7Z,10Z,13Z,16Z))
Link: http://www.hmdb.ca/metabolites/HMDB50710
